prefoldin complex
Danio rerio, Gene Ontology annotations

A multisubunit chaperone that is capable of delivering unfolded proteins to cytosolic chaperonin, which it acts as a cofactor for. In humans, the complex is a heterohexamer of two PFD-alpha and four PFD-beta type subunits. In Saccharomyces cerevisiae, it also acts in the nucleus to regulate the rate of elongation by RNA polymerase II via a direct effect on histone dynamics.

Identifier: GO:0016272
Parent terms: is a protein-containing complex
Aspect: cellular component
Evidence codes: IBA biological aspect of ancestor; IEA electronic annotation

Genes annotated directly (2):
- pfdn1 (prefoldin subunit 1): part of, IEA
- pfdn4 (prefoldin subunit 4): part of, IEA; IBA
